# podosome assembly

Organism: Homo sapiens
Source: Gene Ontology annotations
Aspect: biological process
Evidence codes: IBA biological aspect of ancestor; IEA electronic annotation; IMP mutant phenotype; ISS sequence or structural similarity

The aggregation, arrangement and bonding together of a set of components to form a podosome, an actin-rich adhesion structure characterized by formation upon cell substrate contact and localization at the substrate-attached part of the cell.

Genes annotated directly (5):
- SH3PXD2B (SH3 and PX domains 2B): involved in, ISS; IEA
- ASB2 (ankyrin repeat and SOCS box containing 2): involved in, ISS
- DBNL (drebrin like): involved in, ISS; IEA
- BIN2 (bridging integrator 2): involved in, IMP PMID:23285027; IBA
- FARP2 (FERM, ARH/RhoGEF and pleckstrin domain protein 2): involved in, ISS; IEA

Identifier: GO:0071800
Parent terms: is a protein-containing complex assembly; is a plasma membrane bounded cell projection assembly
